Organism: Drosophila melanogaster
Source: Alliance of Genome Resources curated wild-type expression

Genes expressed here (4):
- cact (cactus): (adult stage, immunohistochemistry) PMID:17278125
- dl (dorsal): (adult stage, immunohistochemistry) PMID:17278125
- dlg1 (discs large 1): (adult stage, immunohistochemistry) PMID:17278125
- Eaat1 (Excitatory amino acid transporter 1): (adult stage, immunohistochemistry) PMID:16838372; (adult stage, immunohistochemistry) PMID:21359186; 1 more

Structure: adult neuromuscular junction
Any neuromuscular junction of the adult.
Identifier: FBbt:00005821
Synonyms: adult NMJ
Parent terms: is a neuromuscular junction; part of adult peripheral nervous system
